Disease: familial chronic myelocytic leukemia-like syndrome
Species: Homo sapiens
Database: Rat Genome Database disease ontology annotations
Description: A chronic myeloid leukemia characterized by chronic myelocytic leukemia in early infancy and absence of the BCR/ABL fusion gene (Philadelphia chromosome).
Identifier: DOID:0060761
Synonyms: Cml-Like Syndrome, Familial
Parent terms: is a chronic myeloid leukemia; is a Hereditary Neoplastic Syndromes
Evidence codes: ISS sequence or structural similarity

Genes annotated directly (1):
- IRF8 (interferon regulatory factor 8): ISS from MouseDO
